PLAG1 (Homo sapiens): relations recorded in curated interaction databases

PLAG1 interacts with ADGRG2 (HPRD) [PMID 15174051]; ADRA1B (HPRD) [PMID 15174051]; AGA (HPRD) [PMID 15174051]; AHSG (HPRD) [PMID 15174051]; ALB (IntAct/BioGRID/HPRD) [PMID 15174051]; AMPD3 (HPRD) [PMID 15174051]; AP1M1 (HPRD) [PMID 15174051]; AP4E1 (HPRD) [PMID 15174051]; APOA1 (HPRD) [PMID 15174051]; APOA2 (HPRD) [PMID 15174051]; APOA4 (HPRD) [PMID 15174051]; APOC1 (HPRD) [PMID 15174051]; APOC2 (HPRD) [PMID 15174051]; APOC3 (HPRD) [PMID 15174051]; APOE (IntAct/HPRD) [PMID 15174051, 31413325]; ATM (HPRD) [PMID 15174051]; BBC3 (HPRD) [PMID 15174051]; CABLES1 (HPRD) [PMID 15174051]; CAMTA1 (HPRD) [PMID 15174051]; CDC45 (HPRD) [PMID 15174051]; CDCP1 (HPRD) [PMID 15174051]; CEP44 (HPRD) [PMID 15174051]; CFB (HPRD) [PMID 15174051]; CFD (HPRD) [PMID 15174051]; CFH (HPRD) [PMID 15174051].
PLAG1 interacts with CHKB (HPRD) [PMID 15174051]; CLCA2 (HPRD) [PMID 15174051]; CNOT1 (HPRD) [PMID 15174051]; CRB1 (HPRD) [PMID 15174051]; CROT (HPRD) [PMID 15174051]; CST3 (HPRD) [PMID 15174051]; CTSL (HPRD) [PMID 15174051]; CXCL5 (IntAct) [PMID 33179750]; DCD (HPRD) [PMID 15174051]; DERL1 (HPRD) [PMID 15174051]; DGKG (HPRD) [PMID 15174051]; DICER1 (HPRD) [PMID 15174051]; DMD (HPRD) [PMID 15174051]; EPHA4 (IntAct) [PMID 31413325]; F2 (HPRD) [PMID 15174051]; F7 (HPRD) [PMID 15174051]; FGA (HPRD) [PMID 15174051]; FN1 (HPRD) [PMID 15174051]; GABBR1 (HPRD) [PMID 15174051]; GARIN5B (HPRD) [PMID 15174051]; GCN1 (HPRD) [PMID 15174051]; GFAP (HPRD) [PMID 15174051]; GJC2 (HPRD) [PMID 15174051]; GRAP2 (HPRD) [PMID 15174051]; GSN (HPRD) [PMID 15174051].
PLAG1 interacts with HP (HPRD) [PMID 15174051]; HPX (HPRD) [PMID 15174051]; IGDCC4 (HPRD) [PMID 15174051]; IGHG1 (HPRD) [PMID 15174051]; IGKC (HPRD) [PMID 15174051]; IL31 (IntAct) [PMID 33179750]; ITGA2 (HPRD) [PMID 15174051]; ITGB5 (HPRD) [PMID 15174051]; ITIH1 (HPRD) [PMID 15174051]; JARID2 (HPRD) [PMID 15174051]; KCNMA1 (HPRD) [PMID 15174051]; KLK3 (HPRD) [PMID 15174051]; KPNA2 (BioGRID/HPRD) [PMID 11882654]; KRT1 (HPRD) [PMID 15174051]; KRT10 (HPRD) [PMID 15174051]; KRT13 (HPRD) [PMID 15174051]; KRT14 (HPRD) [PMID 15174051]; KRT16 (HPRD) [PMID 15174051]; KRT5 (HPRD) [PMID 15174051]; KRT6A (HPRD) [PMID 15174051]; KRT6B (HPRD) [PMID 15174051]; KRT9 (HPRD) [PMID 15174051]; LAT (HPRD) [PMID 15174051]; LDB3 (HPRD) [PMID 15174051]; MIA2 (HPRD) [PMID 15174051].
PLAG1 interacts with MKRN2 (BioGRID) [PMID 32460013]; MYL4 (HPRD) [PMID 15174051]; NCOA3 (HPRD) [PMID 15174051]; NLRC4 (HPRD) [PMID 15174051]; NPHS1 (HPRD) [PMID 15174051]; OBSL1 (HPRD) [PMID 15174051]; OR2T6 (HPRD) [PMID 15174051]; OR3A2 (HPRD) [PMID 15174051]; OR8D2 (HPRD) [PMID 15174051]; PALB2 (HPRD) [PMID 15174051]; PCDH1 (HPRD) [PMID 15174051]; PCED1B (HPRD) [PMID 15174051]; PDE4B (HPRD) [PMID 15174051]; PDZRN4 (HPRD) [PMID 15174051]; PEG3 (HPRD) [PMID 15174051]; PF4V1 (HPRD) [PMID 15174051]; PIAS1 (BioGRID) [PMID 15208321]; PIAS2 (BioGRID) [PMID 15208321]; PIAS4 (BioGRID) [PMID 15208321]; PLA2G4F (HPRD) [PMID 15174051]; POU6F2 (HPRD) [PMID 15174051]; PPBP (HPRD) [PMID 15174051]; PRG4 (HPRD) [PMID 15174051]; PRSS3 (HPRD) [PMID 15174051]; QTRT2 (HPRD) [PMID 15174051].
PLAG1 interacts with RANBP2 (HPRD) [PMID 15174051]; RANBP3 (HPRD) [PMID 15174051]; RESF1 (HPRD) [PMID 15174051]; RLF (HPRD) [PMID 15174051]; RYR2 (HPRD) [PMID 15174051]; SACS (HPRD) [PMID 15174051]; SCAF1 (HPRD) [PMID 15174051]; SCN5A (HPRD) [PMID 15174051]; SEC61B (HPRD) [PMID 15174051]; SEMA6C (HPRD) [PMID 15174051]; SERPING1 (HPRD) [PMID 15174051]; SETX (HPRD) [PMID 15174051]; SGO2 (HPRD) [PMID 15174051]; SH3BP5 (HPRD) [PMID 15174051]; SLA2 (HPRD) [PMID 15174051]; SLC1A5 (HPRD) [PMID 15174051]; SLC25A13 (HPRD) [PMID 15174051]; SLC9A8 (HPRD) [PMID 15174051]; SMAD3 (BIND/IntAct/BioGRID/HPRD) [PMID 15231748]; SORBS3 (HPRD) [PMID 15174051]; SPAST (HPRD) [PMID 15174051]; SPATA31A7 (HPRD) [PMID 15174051]; ST13 (HPRD) [PMID 15174051]; THRAP3 (HPRD) [PMID 15174051]; TIAM1 (HPRD) [PMID 15174051].
PLAG1 interacts with TLN2 (HPRD) [PMID 15174051]; TMEM115 (HPRD) [PMID 15174051]; TRAPPC11 (HPRD) [PMID 15174051]; TSC22D1 (HPRD) [PMID 15174051]; TTN (HPRD) [PMID 15174051]; TTPAL (HPRD) [PMID 15174051]; TTR (HPRD) [PMID 15174051]; UGT2B7 (IntAct) [PMID 24366439]; ZNF232 (HPRD) [PMID 15174051]; ZNF292 (HPRD) [PMID 15174051].